Relations of Homo sapiens UBA3 in curated interaction databases, through Pathway Commons

UBA3 interacts with ACAT2 (BioGRID) [PMID 22863883]; AHCY (BioGRID) [PMID 22863883]; ANKRD39 (BioGRID) [PMID 33961781]; APIP (IntAct/BioGRID) [PMID 26186194, 28514442, 33961781]; APOE (IntAct) [PMID 32814053]; APP (IntAct) [PMID 32814053]; ATG7 (BioGRID) [PMID 26344197]; CAMK1D (BioGRID) [PMID 22863883]; CAPN2 (BioGRID) [PMID 22863883]; CCND2 (BioGRID) [PMID 27371349]; CHD3 (IntAct/BioGRID/HPRD) [PMID 16169070]; CPNE2 (IntAct/BioGRID) [PMID 25416956, 32296183]; CUL1 (IntAct) [PMID 18805092]; CUL5 (IntAct/BioGRID) [PMID 18805092, 34518685]; DCPS (BioGRID) [PMID 22863883]; DFFA (BioGRID) [PMID 35831314]; DSCAM (IntAct) [PMID 35914814]; DSTN (BioGRID) [PMID 22939629]; DUSP23 (IntAct/BioGRID) [PMID 32296183]; ENG (IntAct/BioGRID) [PMID 31540324]; FAM81B (BioGRID) [PMID 33961781]; FBXO11 (IntAct) [PMID 17098746]; GTF2H2 (BioGRID) [PMID 35831314]; GTF2H2C (BioGRID) [PMID 35831314]; GTF2H2C_2 (BioGRID) [PMID 35831314].
UBA3 interacts with HERC5 (BioGRID) [PMID 35671810]; IMPA2 (IntAct/BioGRID) [PMID 25416956, 32296183]; KDM1A (IntAct/BioGRID) [PMID 23455924]; LIG1 (BioGRID) [PMID 35831314]; LMNA (BioGRID) [PMID 32344865]; LRTM1 (BioGRID) [PMID 33961781]; MAGEA3 (BioGRID) [PMID 31267705]; MCM3 (BioGRID) [PMID 35831314]; MSC (BioGRID) [PMID 33961781]; NAA15 (BioGRID) [PMID 35831314]; NAE1 (BIND/IntAct/BioGRID/HPRD) [PMID 9694792, 10207026, 10722740, 12646924, 12740388, 14690597 and 11 more]; NEDD8 (IntAct/BioGRID/HPRD) [PMID 10207026, 14690597, 16503656, 16620772, 17098746, 21145461 and 1 more]; NF2 (BioGRID) [PMID 26549023]; NSFL1C (BioGRID) [PMID 22863883]; NT5DC1 (BioGRID) [PMID 22939629]; NUDCD2 (BioGRID) [PMID 22939629]; NUMA1 (BioGRID) [PMID 35831314]; OGT (BioGRID) [PMID 32994395]; OPTN (BioGRID) [PMID 33961781]; PAPSS1 (BioGRID) [PMID 22863883]; PCYT2 (BioGRID) [PMID 22863883]; PFN2 (BioGRID) [PMID 35831314]; PLCB3 (BioGRID) [PMID 35831314]; PRDX2 (BioGRID) [PMID 22939629]; PRKN (BioGRID) [PMID 35256949, 35509820].
UBA3 interacts with PRNP (IntAct/BioGRID) [PMID 29791485]; RAD23A (IntAct) [PMID 16712842]; RAD23B (IntAct) [PMID 16712842]; RBX1 (IntAct) [PMID 18805092]; RNF7 (BioGRID) [PMID 34518685]; RPS6KB1 (BioGRID) [PMID 35831314]; SAR1B (BioGRID) [PMID 35271311]; SERBP1 (BioGRID) [PMID 33961781]; SKIC8 (BioGRID) [PMID 22939629]; SUZ12 (IntAct) [PMID 35016035]; SWSAP1 (IntAct) [PMID 31665741]; SYNRG (BioGRID) [PMID 35831314]; TP53 (IntAct) [PMID 17098746]; TRIM55 (BioGRID) [PMID 31391242]; TRIM63 (BioGRID) [PMID 31391242]; TRIM67 (BioGRID) [PMID 36215168]; TWF1 (BioGRID) [PMID 22939629]; TXNDC17 (BioGRID) [PMID 22939629]; UBE2D2 (BioGRID) [PMID 29643511]; UBE2F (IntAct/BioGRID) [PMID 19250909, 19549727, 32145688, 34518685, 36253371]; UBE2H (BioGRID) [PMID 22939629]; UBE2M (BIND/IntAct/BioGRID/HPRD) [PMID 10207026, 15361859, 15694336, 17098746, 17353931, 18652489 and 15 more]; UFC1 (BioGRID) [PMID 22939629]; UIMC1 (IntAct/BioGRID) [PMID 19615732]; VCL (BioGRID) [PMID 22939629].
UBA3 interacts with XPO1 (BioGRID) [PMID 22863883]; ZBTB44 (IntAct/BioGRID) [PMID 26186194, 28514442].
UBA3 is in a complex with NAE1 (IntAct/CORUM) [PMID 12646924, 14681455, 17220875, 19352404].